# Imerslund-Grasbeck Syndrome 1

Organism: Rattus norvegicus
Source: Rat Genome Database disease ontology annotations
Evidence codes: ISO sequence orthology

Genes annotated directly (3):
- Cblif (cobalamin binding intrinsic factor): ISO PMID:10435666; ISO PMID:15738392
- Cubn (cubilin): ISO from CTD; ISO from OMIM; ISO from ClinVar PMID:10080186; 1 more
- Amn (amnion associated transmembrane protein): ISO from ClinVar PMID:12590260

Identifier: DOID:9006481
Synonyms: enterocyte cobalamin malabsorption; Enterocyte intrinsic factor receptor, defect of; IMERSLUND-GRASBECK SYNDROME TYPE 1; Imerslund-Gräsbeck syndrome 1; juvenile pernicious anemia due to selective intestinal malabsorption of vitamin B12, with proteinuria; megaloblastic anemia 1
Parent terms: is a Imerslund-Grasbeck Syndrome
